Disease: Neurodevelopmental Disorder with Microcephaly, Impaired Language, and Gait Abnormalities
Species: Homo sapiens
Database: Rat Genome Database disease ontology annotations
Description: An autosomal recessive disorder characterized by global developmental delay apparent in infancy. Affected individuals have delayed walking with variable gait abnormalities, impaired intellectual development with poor or absent speech and language, and progressive microcephaly.
Identifier: DOID:9006331
Synonyms: NEDMILG; Neurodevelopmental disorder with microcephaly, impaired language, and gait abnormalities, autosomal recessive
Parent terms: is a microcephaly; is a Neurodevelopmental Disorders; is a Neurologic Gait Disorders; is a language disorder
Evidence codes: IAGP association of genotype and phenotype

Genes annotated directly (1):
- NARS1 (asparaginyl-tRNA synthetase 1): IAGP from ClinVar; IAGP from OMIM; IAGP from ClinVar PMID:25741868
